Organism: Mus musculus
Source: Enrichr library ENCODE Histone Modifications 2015 (part 2 of 2)
Set type: genes marked by a histone modification in a cell type, from ChIP-seq
Resource: http://genome.ucsc.edu/ENCODE/downloads.html

Genes, continued:
Klk8, Klrb1b, Klrd1, Klre1, Klri2, Kmt5b, Knop1, Knstrn, Kpna6, Kptn, Krabd3, Kremen2, Krt25, Krtap10-33, Krtap16-1, Krtap3-2, Ktn1, L1cam, L3hypdh, Lactb2, Lag3, Lair1, Lalba, Lama4, Lamp1,
Lamtor1, Lamtor4, Lamtor5, Laptm4a, Large2, Lars2, Lat, Lats2, Lca5l, Lclat1, Lcn5, Lcn6, Ldb3, Ldhd, Ldlrad3, Ldlrad4, Ldlrap1, Letm1, Lfng, Lgals1, Lgals3, Lgals8, Lgalsl, Lgi1, Lgi4,
Lgr4, Lgr6, LHFP, Lhfpl5, Lhfpl7, Lhx4, Liat1, Lif, Lig1, Lilra6, Lilrb4b, Lima1, Limd1, Lime1, Lims2, Lin54, Lingo3, Lipc, Lipg, Liph, Lipm, Lipt1, Lmbrd1, Lmcd1, Lmf1,
Lmna, Lmnb2, Lmo2, Lncbate10, LOC100503496, LOC666331, Lonrf1, Lpar5, Lpar6, Lpcat2b, Lpp, Lrch3, Sap25, Lrcol1, Lrfn4, Lrguk, Lrmda, Lrp5, Lrpap1, Lrrc24, Lrrc27, Lrrc39, Lrrc43, Lrrc49, Lrrc58,
Lrrc61, Lrrc71, Lrrc73, Lrsam1, Lsmem1, Lsr, Lst1, Ltbp4, Ltc4s, Ltf, Lum, Luzp1, Lxn, Ly6c2, Ly6d, Ly6g5b, Lysmd2, Lyz2, Lzts2, Lzts3, Mab21l3, Mab21l4, Macrod1, Mafb, Mafk,
Magea4, Mageb3, Maged2, Mall, Mamdc2, Man1c1, Man2b1, Man2b2, Map1a, Map1lc3b, Map2k4, Map2k6, Map3k13, Map3k7cl, Map3k9, Gck, Gckr, Mapda, Mapk10, Mapk11, Mapk3, Mapk8, Mapre1, Mapre3, Mapt,
Marchf8, Marcksl1, Marco, Mars2, Masp2, Mast2, Mast3, Matn1, Mbnl2, Mboat2, Mbtps1, Mc3r, Mc5r, Mcam, Mccc2, Mcemp1, Mcm2, Mcmbp, Mcoln3, Mcrip2, Mctp2, Mcu, Mcub, Mdfic, Mdh1b,
Mdp1, Me3, Med10, Med24, Med28, Med31, Megf10, Megf8, Meig1, Meiob, Meis3, Men1, Met, Metap1d, Metrn, Metrnl, Mettl22, Mfap3l, Mfge8, Mfsd2b, Mgat3, Mgat4a, Mgll, Mgp, Mgrn1,
Mgst2, Mgst3, Mia, Mia2, Mical1, Micall1, Mid1, Mier2, Mif, Mims2, Mindy1, Mir100hg, Mir10a, Mir1199, Mir125a, Mir130b, Mir132, Mir138-2, Mir141, Mir145a, Mir146, Mir149, Mir150, Mir155, Mir17,
Mir17hg, Mir18, Mir187, Mir1896, Mir1936, MIR1940, Mir1941, Mir1947, Mir1955, Mir1956, Mir1964, Mir196a-1, Mir196a-2, Mir1982, Mir1983, Mir19a, Mir19b-1, Mir200a, Mir200b, Mir20a, Mir210, Mir212, Mir218-2, Mir22, Mir223hg,
Mir23a, Mir26b, Mir27a, Mir301, Mir301b, Mir3060, Mir3064, Mir3075, Mir3082, Mir3086, Mir3088, Mir3095, MIR3096, Mir3108, Mir3109, Mir33, Mir330, Mir345, Mir3471-1, Mir34a, Mir375, Mir3971, Mir429, Mir449a, Mir449b,
Mir467f, Mir5104, Mir5107, Mir5112, Mir5123, Mir5129, Mir5134, Mir599, Mir686, Mir688, Mir698, Mir704, Mir713, Mir744, Mir759, Mir761, Mir875, Mir879, Mir9-2hg, Mir92-1, Mirt1, Mkrn1, Mlkl, Mllt10, Mlycd,
Mm2pr, Atr, Mmp10, Mmp11, Mmp24, Mmp28, Mmp8, Mmp9, Mob2, Mob3c, Mocos, Mog, Morf4l1, Morn1, Morn5, Mpi, Mpp2, Mpp3, Mpp4, Mpz, Mpzl1, Mpzl2, Mr1, Mrc1, Mrfap1,
Mrgbp, Mrgpre, Mrm2, Mroh1, Mrpl22, Mrpl24, Mrpl28, Mrpl3, Mrpl35, Mrpl38, Mrpl45, Mrpl58, Mrps21, Mrps33, Mrps9, Ms4a15, Ms4a19, Ms4a20, Ms4a4c, Ms4a6c, Ms4a6d, Ms4a7, Msantd1, Msl3l2, Mst1r,
Msx3, Mt1, Mt2, Mt3, Mtag2, Mtch1, Mtfp1, Mtfr1, Mtfr1l, Mtfr2, Mtg2, Mtif3, Mtmr2, Mturn, Muc20, Muc4, Mul1, Mvb12b, Mvd, Mx1, Mx2, Mxra8, Mybl2, Mybpc2, Mybph,
Mybphl, Mycbpap, Mycl, Myef2l, Myg1, Myh10, Myh13, Myh14, Myl3, Mymx, Nmi, Myo1f, Myo1h, Myo5a, Myo6, Myof, Myom3, Myoz1, Mypop, Myzap, Mzf1, N4bp3, Naa30, Naa40, Naaa,
Naca, Nacc2, Naglu, Naip1, Naip2, Naip6, Nanos1, Nars2, Nasp, Nat14, NAT6, Natd1, Naxe, Nbas, Nccrp1, Ncf2, Ndrg1, Ndrg2, Ndrg4, Ndst1, Ndst2, Ndufa10, Ndufa8, Ndufb10, Ndufb11b,
Ndufb8, Ndufc1, Ndufc2, Necab1, Necab2, Nedd1, Neil2, Nek11, Nek3, Nelfcd, Neu1, Neu3, Neurl1a, Neurl1b, Neurl3, Neurod4, Neurod6, Neurog1, Neurog3, Nfatc2, Nfe2l3, Nfic, Nfix, Nfrkb, Nfyb,
Ngfr, Nherf2, Nhsl3, Niban2, Nid2, Nif3l1, Nifk, Nin, Ninj1, Ninj2, Ninl, Nipa1, Nipal1, Nipsnap1, Nisch, Nkapl, Nkd1, Nkx1-2, Nkx2-6, Nkx3-1, Nlrc3, Nlrc4, Nlrp1a, Nlrp1b, Nlrp1c-ps,
Nlrx1, Nmrk2, Noct, Arc, Nolc1, Nomo1, Nos1, Nos1ap, Notch2, Nova2, Nox1, Noxa1, Npcd, Npff, Nphp3, Nphp4, Npm3-ps1, Nppb, Nppc, Npr1, Npsr1, Nptxr, Npy4r, Nr0b2, Nr1d1,
Nr1i2, Nr3c1, Nradd, Nrbf2, Nrcam, Nrg4, Nrip3, Nrros, Nrtn, Nsd2, Nsmaf, Nsmce4a, Nsmf, Nsun3, Nt5c3b, Nt5dc1, Ntf5, Nthl1, Ntn1, Ntn5, Ntng2, Ntrk1, Nudt1, Nudt16, Nudt16l1,
Nudt17, Nudt19, Nudt22, Nudt4, Numbl, Nup160, Nup93, Nupr1, Nupr2, Nwd1, Nxf3, Nxnl2, Nxph3, Nxph4, Oas2, Oasl2, Oat, Oaz2, Ociad2, Ocln, Odad3, Odaph, Odf2, Ogdh, Ogdhl,
Ogfod3, Oip5os1, Olfm4, Olfml2a, Olfml2b, Omg, Onecut1, Oosp2, Opalin, Opn1sw, Oprk1, Oprl1, Optc, Optn, Or10aa1, Or10aa3, Or10ac1, Or10c1, Or10g1b, Or10g9, Or12j5, Or1m1, Or2at4, Or2b11, Or2c1,
Or2h2, Or2l5, Or2t26, Or2v1, Or2y1f, Or4c3, Or4c35, Or4d2, Or4e2, Or51ai2, Or51f2, Or51r1, Or51s1, Or52ac1, Or52b3, Or52i2, Or52n4, Or52p1, Or55b3, Or5ac20, Or6k2, Or6k6, Or6k8, Or6p1, Or8b3b,
Or8b40, Or8c9, Or8d6, Or8g2, Or9q1, Orm1, Orm3, Osbpl6, Osbpl7, Oscar, Osgin1, Osmr, Otogl, Otol1, Otop2, Otos, Otulin, Otulinl, Ovca2, Ovgp1, Ovol1, Oxct1, P2rx1, P2rx5, P2rx7,
P2ry13, P2ry14, P2ry2, P2ry6, P4ha2, P4ha3, P4htm, Pacc1, Pacsin1, Padi2, Pak2, Pak3, Pak6, Pald1, Pals1, Pamr1, Panx1, Panx3, Papln, Papolg, Papss1, Paqr4, Paqr5, Paqr7, Pard3b,
Park7, Parp10, Parp11, Parp14, Parp3, Pbxip1, Pcdhga1, Pcdhgb8, Pcdhgc4, Pcdhgc5, Pcgf3, Pcgf6, Pck2, Pcmtd2, Pcolce, Pcp4, Pcp4l1, Pcsk4, Pcyox1l, Pdcl, Pde2a, Pde4c, Pde4dip, Pde6g, Pde9a,
Pdgfrb, Pdilt, Pdk2, Pdlim2, Pdlim7, Pdp2, Pdxk, Pdxk-ps, Pdzd2, Pdzd9, Pdzk1ip1, Pea15a, Pebp1, Pecr, Peds1, Peli3, Per3, Perm1, Perp, Pes1, Pex10, Pex39, Pfdn1, Pfkfb3, Pfkfb4,
Pfkm, Pfpl, Pgap2, Pgap3, Pgap4, Pgbd5, Pglyrp1, Pglyrp2, Pgpep1l, Pgs1, Phactr2, Phaf1, Phc1, Phf1, Phf11d, Phf20, Phldb1, Phldb2, Phospho1, Phrf1, Phyh, Phyhd1, Phyhip, Pi16, Pick1,
Pidd1, Pierce1, Pigr, Pigyl, PIH1D3, Pik3ca, Pik3r6, Pilra, Pilrb1, Pilrb2, Pink1, Pinlyp, Pip5kl1, Pipox, Pira1, Pira6, Pirb, Pithd1, Pitpnc1, Pitrm1, Pitx3, Pja1, Pkhd1, Pkib, Pak1,
Pkn3, Pla1a, Pla2g15, Pla2g1b, Pla2g2c, Pla2g4b, Pla2g7, Pla2r1, Plac1, Platr10, Platr21, Platr26, Platr7, Plau, Plaur, Plcb2, Plcb3, Plcd1, Plcxd3, Pld2, Plec, Plek2, Plekha6, Plekhb1, Plekhf1,
Plekhh1, Plekhn1, Plet1, Plgrkt, Plin3, Plin5, Plk3, Plod1, Plpp2, Plpp5, Plscr3, Plscr4, Plscr5, Pltp, Plxna3, Plxna4os1, Plxnb1, Plxnb2, Pmel, Pnliprp1, Pnliprp2, Pnp, Pnpla2, Pnpla3, Pnpo,
Podn, Pofut2, Pofut4, Pogk, Poglut2, Poldip3, Polg2, Polr2f, Polr2g, Polr2m, Polrmt, Pop5, Pou2af1, Pou2f3, Pou5f1-rs4, Pou5f2, Ppa2, Ppara, Ppfia1, Ppl, Ppm1e, Ppm1f, Ppm1j, Ppp1r13l, Ppp1r14d,
Ppp1r16a, Ppp1r16b, Ppp1r1c, Ppp1r27, Ppp1r36dn, Ppp1r3b, Ppp1r3e, Ppp2cb, Ppp2r2a, Ppp4r4, Ppt1, Ppt2, Ppy, Pram1, Prc1, Prdm9, Prelid2, Prelid3a, Prelid3b, Prf1, Mbp, Prg2, Prickle3, Prkaa2, Prkag3, Prkar2a,
Prkcg, Prkch, Prkra, Prmt3, Prnd, Prodh, Prokr2, Prpf39, Prpsap2, Prr33, Prr5, Prrg2, Prrt2, Prss16, Prss2, Prss22, Prss23, Prss34, Prss35, Prss40, Prss41, Prss43, Prss44, Prss52, Prss57,
Prune2, Prx, Prxl2a, Prxl2c, Psapl1, Psat1, Psd, Psd3, Psmc1, Psmd11, Psmf1, Pspn, Pstk, Pstpip1, Ptafr, Ptbp2, Ptcra, Pter, Ptger1, Ptges2, Pgf, Ptgir, Ptgs1, Ptgs2, Ptgs2os,
Pth1r, Pth2r, Ptk2b, Ptk7, Ptp4a3, Ptpn18, Ptpn20, Ptpn21, Ptpn6, Ptpn7, Ptprn2, Ptpru, Ptprv, Ptrh1, Pttg1, Pttg1ip, Purg, Pvalb, Pwwp2b, Pwwp4a, Pwwp4c, Pwwp4d, Pmp22, Pxmp4, Pycard, Tns1,
Pycr2, Pygb, Pygl, Pygm, Qrfp, Qsox2, Qtrt1, Rab11fip4, Rab11fip5, Rab12, Rab13, Rab17, Rab20, Rab26, Rab27b, Rab33a, Rab36, Rab38, Rab3b, Rab3d, Rab3gap1, Rab3il1, Rab40b, Rab43, Rab44,
Rab6a, Rab7b, Rab9b, Rabep1, Rabl6, Rac2, Rad18, Rad51c, Rad54l2, Raet1b, Raet1c, Raet1d, Raet1e, Ralbp1, Ralgapb, Ralgps1, Ramp2, Ramp3, Ranbp3l, Rangrf, Rap1gap, Rapgef3, Rapsn, Rarg, Rars1,
Rasal1, Rasal3, Rasgef1a, Rasgrp1, Rasgrp2, Rasgrp3, Rasgrp4, Rasl11b, Rasl12, Rasl2-9, Rassf1, Rassf5, Rassf6, Rbakdn, Rbfox2, Rbl2, Rbm12b2, Rbm47, Rbms1, Rbpjl, Rcan3, Rcbtb1, Rcbtb2, Rcor2, Rdh12,
Rdx, Reck, Reep4, Rell2, Rem2, Renbp, Retn, Rfc5, Rflna, Rflnb, Rfx5, Rgcc, Rgs1, Rgs10, Rgs11, Rgs13, Rgs7, Rgs9, Rgs9bp, Rhbdf2, Rhbdl3, Rhbg, Rhod, Rhoj, Rhot1,
Rhot2, Rhpn1, Rhpn2, Rimkla, Rin1, Rin2, Rin3, Rinl, Rint1, Ripk3, Ripor1, Ripor2, Ripor3, Rlbp1, Rmdn1, Rmi2, Rnase1, Rnase11, Rnase12, Rnase6, Rnaseh2a, Rnf113a2, Rnf122, Rnf14, Rnf144a,
Rnf151, Rnf169, Rnf180, Rnf183, Rnf186, Rnf207, Rnf215, Rnf224, Rnf25, Rnf32, Rnf39, Sag, Rnu12, Rom1, Ropn1l, Ros1, Rpap1, Rpl10a, Rpl21, Rpl38, Rpl39l, Rpn1, Rpp21, Rpp25l, Rps15,
Rps17, Rps19bp1, Rps24, Rps6ka1, Rps6ka4, Rps6kl1, Rras2, Rrbp1, Rrm1, Rrn3, Rrp1b, Rsad1, Rsad2, Rsph14, Rtca, Rtel1, Rtkn, Rtkn2, Rtn2, Rtn4, Rtn4rl1, Rtp2, Rufy4, Rundc3a, Rwdd3,
Rxra, Ryr1, Ryr3, S100a1, S100a11, S100a13, S100a4, S100a5, S100a6, Cabp1, S1pr2, Sack1a, Sack1e, Sacs, Sae1, Samd14, Samd4, Samd7, Samd8, Sapcd1, Sarm1, Sars1, Sash3, Saxo4, Saysd1,
Sbk2, Scaf4, Scamp5, Scarb1, Scarb2, Scarletltr, Scarna2, Scd4, Scel, Scgb1c1, Scimp, Scml2, Scml4, Scn2a, Scn2b, Scn3b, Scn4b, Scn5a, Scnm1, Scrt2, Scyl2, Sdc3, Sdc4, Sdcbp2, Sdf2l1,
Sdhc, Sdr39u1, Sec14l3, Sec14l4, Sec14l5, Sec16b, Sec22a, Sec23ip, Selenbp1, Selenom, Selenow, Selplg, Sema3b, Sema3g, Sema4a, Sema5a, Sema6b, Semg1, Sephs1, Septin1, Septin12, Septin3, Septin8, Serf1, Sergef,
Serinc4, Serpina1f, Serpina3f, Serpina3g, Serpina3h, Serpina3i, Serpina3n, Serpina9, Serpinb1b, Serpinb6b, Spic, Serpinb8, Serpine1, Serpine2, Serpini1, Sertad4b, Set, Setd4, Setmar, Aig1, Sez6l2, Sfmbt1, Sfrp2, Sfrp4, Sft2d3,
Sftpd, Sfxn3, Sgca, Sgcb, Sgcd, Spp1, Sgpp1, Sh2d1b2, Sh2d2a, Sh2d5, Sh3bgrl3, Sh3kbp1, Sh3tc1, Shc4, Shcbp1l, Shfl, Shisa4, Shisal2b, Shld1, Shmt1, Shmt2, Shq1, Sidt1, SIGLEC5, Siglech, Sigmar1,
Sike1, Sil1, Sipa1l3, Sirt1, Sirt6, Sit1, Sla2, Slamf8, Slamf9, Slc10a4-ps, Slc12a4, Slc12a7, Slc12a8, Slc13a2os, Slc13a5, Slc14a1, Slc16a5, Slc17a2, Slc17a9, Slc1a2, Slc22a14, Slc22a17, Slc22a20, Slc22a4, Slc22a8,
Slc23a1, Slc25a10, Slc25a20, Slc25a22, Slc25a3, Slc25a34, Slc25a35, Slc25a37, Slc25a45, Slc25a46, Slc26a1, Slc26a4, Slc26a5, Slc27a1, Slc27a3, Slc27a6, Slc29a1, Slc29a2, Slc2a3, Slc2a7, Slc2a8, Slc30a6, Slc34a1, Slc34a3, Slc35c1,
Slc35h1, Slc36a1os, Slc36a4, Slc37a1, Slc37a2, Slc38a3, Slc38a7, Slc39a1, Slc39a8, Slc41a2, Slc41a3, Slc44a2, Slc44a4, Slc45a1, Slc45a3, Slc46a1, Slc4a11, Slc4a7, Slc50a1, Rft1, Slc52a3, Slc5a9, Slc60a1, Slc66a1, Slc66a2,
Slc6a13, Slc6a20b, Slc6a3, Slc6a8, Slc6a9, Slc75a1, Lat2, Slc7a8, Slc8a2, Slc9a7, Slc9b2, Slco2a1, Slco2b1, Slco5a1, Slfn1, Slfn10, Slfn3, Slfn4, Slfn5, Slfn5os, Slfn9, Slpi, Slu7, Slx4, Smad5, Smarcd3,
Smco3, Smim1, Smim24, Smim26, Smim33, Smim41, Smim5, Smim9, Smkr1-ps, Smox, Smpd3, Smpdl3a, Smpdl3b, Smtnl1, Smtnl2, Smyd1, Smyd5, Snai2, Snai3, Snap23, Snapc2, Sned1, Snhg17, Snhg18, Snhg20,
Snhg26, Snhg7, Snora28, Snora2b, Snora31, Snora43, Snora47, Snora52, Snora62, Snora68, Snora74a, Snord19, Snord1a, Snord1b, Snord35a, Snord37, Snord45b, Snord52, Snord57, Snord72, Snord73a, Snord82, Snord83b, Snord85, Snord88a,
Snord88c, Snord99, Snrnp27, Snrpe, Snrpf, Snrpg, Snx15, Snx18, Snx20, Snx21, Snx24, Snx32, Soat1, Sod2, Sorbs3, Sorcs2, Sord, Xdh, Sorl1, Sostdc1, Sp110, Sp140l1, Spaca4, Spaca6, Spaca9, Spag1,
Spag6, Spata13, Spata20, Spata24, Spata2l, Spata33, Spata4, Spatc1, Spats1, Spdya, Speer5-ps1, Spef1, Spg21, Spice1, Spidr, Spink5, Spint1, Spint2, Spire1, Spire2, Spmip4, Spmip7, Spmip9, Spns1, Spns3,
Spopl, Sppl2c, Spred3, Spsb1, Spsb2, Spsb4, Sptb, Spz1, Srbd1, Srcin1, Srd5a1, Srd5a3, Srgap3, Srms, Sros1, Srpk3, Ssmem1, Sspn, Sspo, Ssr2, Sstr3, Ssx2ip, St18, St6gal1, St6galnac3,
St6galnac6, St8sia2, St8sia3, St8sia5, Stap2, Stard10, Stat2, Stat4, Stat5a, Stbd1, Stc1, Steap3, Stfa3, Stk32a, Stk32c, Stk33, Stk35, Stk36, Stmn1, Stmnd1, Stmp1, Stom, Ston2, Stox1, Strap,
Strbp, Strn4, Stum, Stx12, Stx2, Stx3, Stx4a, Stx5a, Stx7, Stxbp1, Stxbp2, Stxbp5l, Suclg2, Sumf1, Sumf2, Sun1, Susd1, Sv2a, Svbp, Svop, Svs5, Swap70, Syce1l, Syngr4, Synpo2,
Syt11, Syt17, Sytl1, Taar4, Taar8a, Taar9, Tab1, Tacc2, Tada2a, Taf1c, Taf6l, Taf8, Tamalin, Tanc2, Tars2, Tars3, Tas1r1, Tas2r138, Tbc1d16, Tbc1d2, Tbc1d20, Tbc1d22b, Tbc1d30, Tbc1d8, Tbc1d9b,
Tbcd, Tbcel, Tbkbp1, Tbx19, Tbx21, Tbx6, Tbxas1, Tcaim, Tcam1, Tcerg1l, Tcn2, Tcp11, Tcte2, Tctn3, Tead3, Tecta, Teddm1a, Teddm2, Tef, Tektip1, Tent5b, Terf2, Tesmin, Tex14, Tex22,
Tex35, Tex48, Tex54, Tex56, Tfcp2l1, Tff1, Tfpi2, Tfr2, Tgds, Tgfb1, Tgfbr3, Tgif2, Tgm2, Tgtp2, Thap3, Thbs1, Thbs3, Thop1, Thrb, Thsd7b, Thumpd1, Tiam2, Tifa, Tigar, Tigd3,
Timp2, Tinag, Tinagl1, Tjap1, Tjp3, Tkfc, Tkt, Tlcd2, Tlcd3a, Tle2, Tle6, Tll2, Tlr11, Tlr12, Tlr2, Tlr3, Tlr5, Tlr9, Tm2d3, Tm4sf5, Tm7sf2, Tmc3, Tmc4, Tmc7, Tmed6,
Tmem100, Tmem101, Tmem106a, Tmem115, Tmem120a, Tmem130, Tmem141, Tmem14a, Tmem14c, Tmem151a, Tmem158, Tmem163, Tmem169, Tmem171, Tmem176a, Tmem176b, Tmem177, Tmem178b, Tmem184a, Tmem185b, Tmem191, Tmem198, Tmem198b, Tmem201, Tmem209,
Tmem216, Tmem217, Tmem218, Tmem219, Tmem220, Tmem221, Tmem229b, Tmem231, Tmem238, Tmem25, Tmem253, Tmem255a, Tmem26, Tmem267, Tmem35b, Tmem40, Tmem41a, Tmem44, Tmem50a, Tmem52, Tmem54, Tmem71, Tmem74, Tmem88, Tmem8b,
Tmem98, Tmprss7, Tmt1b, Tmtc1, Tmub1, Tnfaip2, Tnfaip6, Tnfaip8l1, Tnfaip8l2, Tnfrsf11b, Tnfrsf13b, Tnfrsf17, Tnfrsf19, Tnfrsf1b, Tnfrsf23, Tnfrsf25, Tnfrsf8, Tnfsf10, Tnfsf13, Tnfsf13b, Tnfsf14, Tnfsf4, Tnip2, Tnip3, Tnn,
Tnni2, Tnnt1, Tnp2, Tnrc18, Tns4, Tomm20, Tomm22, Tomm5, Top1, Top2a, Tor1b, Tpbgl, Tpcn1, Tph1, Tpi1, Tpm2, Tpm3, Traf1, Traf3ip2, Traf3ip3, Traf6, Trappc12, Trarg1, Trem1, Trem2,
Treml2, Treml4, Treml6, Trhr2, Trib3, Trim13, Trim14, Trim15, Trim16, Trim2, Trim21, Trim25, Trim30d, Trim31, Trim32, Trim40, Trim62, Trim66, Trim72, Trim9, Triobp, Trip10, Trip11, Triqk, Trir,
Trmt1, Trmu, Trnp1, Troap, Trp53i13, Trp53tg5, Trpa1, Trpm2, Trpt1, Trpv2, Trpv3, Tsc2, Tsen54, Tshr, Tsnax, Tsnaxip1, Tspan15, Tspan17, Tspan18, Tspan2, Tspan2os, Tspan32, Tspan33, Tspan8, Tspan9,
Tspo, Tspo2, Tst, Tstd3, Ttc12, Ttc16, Ttc38, Ttc7b, Ttl, Ttll1, Ttll10, Ttll13, Ttll6, Ttyh2, Tuba4a, Tuba8, Tubb2a, Tubgcp3, Tuft1, Tvp23a, Twsg1, Tyrobp, Uba7, Ubash3b, Ube2d2a,
Ube2i, Ube2l3, Ube2l6, Ube2o, Ube2q2, Ube2v2, Ube3d, Ubxn10, Ubxn11, Ubxn4, Ubxn6, Uck1, Uck2, Uckl1, Uckl1os, Ugt1a10, Ugt1a2, Ulk2, Ulk4, Unc45b, Unc93b1, Unkl, Upk1b, Upk3a, Upp1,
Uqcc1, Urb2, Urod, Use1, Ush1g, Ushbp1, Usp12, Usp2, Usp30, Usp40, Usp47, Usp49, Usp50, Usp6nl, Utp23, Utp25, Uvssa, Vac14, Vamp5, Vangl2, Vasn, Vav1, Vax2, Vdac1, Vdr,
Vegfb, Vgll4, Vil1, Vipr2, Vmn1r1, Vmn1r203, Vmn1r43, Vmn2r83, Vmo1, Vpreb3, Vps16, Vps33a, Vps37d, Vps8, Vrk2, Vstm5, Vwa1, Vwa5a, Vwa7, Wap, Wasf1, Washc3, Wbscr25, Wdfy1, Wdr17,
Wdr31, Wdr35, Wdr37, Wdr38, Wdr41, Wdr45b, Wdr47, Wdr55, Wdr74, Wdr81, Wdsub1, Wfdc17, Wfdc5, Wfikkn2, Whr1, Wif1, Wipf2, Wipi1, Wiz, Wnt10b, Wnt11, Wnt2b, Wsb1, Xaf1, Xcr1,
Xirp1, Xkr5, Xpnpep2, Xpr1, Xrcc3, Xrra1, Xylb, Xylt2, Ybx2, Ypel1, Ypel2, Ypel4, Ywhaz, Zbp1, Zbtb18, Zbtb32, Zbtb39, Zbtb4, Zbtb40, Zbtb42, Zbtb48, Zbtb8a, Zc3h12a, Zc3h12d, Zc3h7b,
Zc3hav1l, Zcchc10, Zcchc13, Zcchc24, Zcwpw1, Zdhhc1, Zdhhc13, Zdhhc19, Zfhx2, Zfhx3, Zfp12, Zfp128, Zfp13, Zfp14, Zfp169, Zfp180, Zfp184, Zfp273, Zfp28, Zfp280d, Zfp296, Zfp30, Zfp329, Zfp358, Zfp365,
Zfp398, Zfp414, Zfp420, Zfp433, Zfp445, Zfp455, Zfp457, Zfp512, Zfp518a, Zfp523, Zfp579, Zfp593os, Zfp60, Zfp628, Zfp638, Zfp64, Zfp641, Zfp646, Zfp661, Zfp667, Zfp677, Zfp692, Zfp697, Zfp7, Zfp707,
Zfp715, Zfp74, Zfp740, Zfp747, Zfp750, Zfp759, Zfp763, Zfp768, Zfp773, Zfp775, Zfp781b, Zfp786, Zfp799, Zfp81, Zfp811, Zfp821, Zfp867, Zfp868, Zfp873, Zfp874a, Zfp93, Zfp934, Zfp937, Zfp938, Zfp94,
Zfp941, Zfp947, Zfp952, Zfp953, Zfp954, Zfp957, Zfp964, Zfp970, Zfp971, Zfr2, Zkscan7, Zkscan8, Zmpste24, Zmym1, Zmym2, Zmynd10, Zmynd19, Znhit1, Znrd2, Zp1, Zp3r, Zscan10, Zscan21, Zscan25, Zswim1,
Zswim2, Zxdb, Zxdc

Set: H3K4me1 CH12.LX mm9
